AT1G20910 binding targets (part 2 of 2)
Arabidopsis thaliana, Plant Cistrome DAP-seq (O'Malley et al. 2016)

Family: ARID
Product: ARID/BRIGHT DNA-binding domain-containing protein
GEO sample: GSM1925141
Assay: DAP-seq on native, methylated leaf genomic DNA
Peaks: 10683
Target rule: peak summit from 1,000 bp upstream to 200 bp downstream of the gene start

Genes with a peak near their start, continued:
AT1G28680, AGP18, IPK1, AT1G18780, CBL8, CRLK1, LAZ5, NAS4, AT2G05294, AT1G66320, AT1G30130, AT5G04347, AT1G43900, AT3G31430, AT3G27390, AT5G49280, TAS1B, AT2G42330, AT1G53100, CYP89A7, HDG9, AT1G61100, AT1G62760, bZIP23, RGE1,
AT3G28940, AT2G11910, AT3G23060, AT2G26230, AT5G30495, AT4G20000, AT2G34315, AT1G47970, AMT1;4, AT3G59650, AT4G09890, PHT4;6, AT2G13900, AT2G44020, AT5G38290, AT1G56270, ICK3, AT5G07960, AT5G13830, AT1G35510, WRKY4, AT5G15700, SEH, AT5G43040, AT5G12260,
E1 ALPHA, AT4G00610, AT4G38092, CTF2B, ty2, APG9, AT4G14780, AT3G30730, AT1G75000, WRKY74, ckl7, AT5G36240, PME7, AT3G27999, AT5G24240, AT2G36780, FUS12, AT2G25420, AT5G35695, AT4G17210, AT4G29700, AT2G46420, PAO4, AT2G10921, AT2G19290,
AT5G62510, AT3G03410, AT3G03000, AT1G21080, AT4G21105, AT3G24070, NCED2, MYB57, AT1G49520, AT1G51210, BRM, AT1G23700, NRPD1A, AT5G25270, AT5G39250, AT3G52990, NRPE7, BGAL5, AT4G27840, NRT2.5, AT2G04750, AT5G50350, AT4G04790, NAK, AT5G35570,
AT3G06840, TRZ4, SAP7, FER4, AT4G26650, AT3G44280, M17, GLC, AT2G15630, MYB55, AT1G32690, NF-YC6, AT1G64380, PHL1, AT4G15050, PRR9, AT4G20200, AT5G56570, AT1G60970, AT5G27430, RLP42, AT4G01580, AT4G10330, CIPK8, PGA4,
AT3G25670, IQD29, AT4G10190, AT4G36600, AT2G41050, GTB1, RR2, AT2G25480, AT5G22791, AT5G45850, MYC2, AT3G44370, MIM, AT5G40348, AT4G32920, AT2G46050, AT4G13990, Cand8, PLR1, UBP10, AT1G59920, AT5G27970, LCR44, AT2G04700, MAD1,
AT2G04860, PHOS34, HA3, BMY2, CYP71, PGSIP5, AT3G42830, AT3G43660, AT5G28220, NAC060, AT5G24430, AT3G10990, AT1G33750, ALPHA-VPE, AT4G34600, ATPK7, AT1G63190, BRD4, RBL2, AT1G50670, AT4G26180, AT3G06410, AT3G49050, AT4G15056, GRIK1,
AT5G13560, AT4G13968, PCAP1, ATSYTF, AT2G40560, AT4G19190, AT3G44830, AT1G47813, AGL53, PP2A-4, GONST1, AT4G28780, ALPHA-SNAP1, AT2G46120, AT4G02480, UGT84B1, AT1G79630, AT4G27390, MSH4, AT2G33640, ACT1, ABCC12, AT5G24735, AT5G59140, AT2G17680,
AT2G19400, RSH1, AT3G28640, AT2G17410, AT5G57035, AT5G55960, AT2G38510, ATSIK, AT3G25590, AT4G00890, AT5G41810, AT5G39600, AT2G39000, AT4G34588, PKR2, AT5G61590, AT1G20240, HCF101, CSLB01, KING1, AT2G26135, FBH3, MBD7, AT2G20230, AT1G58420,
AT1G20790, SNRNP-G, AT1G26680, PLC8, DRT111, AT1G02670, RSR4, SDG25, AT1G27880, MED32, AT4G16195, AT5G50830, AT2G04795, AT5G54520, AT2G23093, AT1G53110, NHD1, AT3G18770, AT3G25577, AT1G23340, OPT8, AGL62, AT2G22941, PHS1, AT5G61470,
mtLPD1, STY8, AT5G27490, MSRB3, AT2G05970, CS26, UKL4, AT2G11462, AT2G03640, AT3G17030, GEM, AT5G55508, AT4G34420, AT1G72080, AT4G11000, AT3G10300, AT1G35430, TPS11, ICK6, AT1G43580, AT4G02900, AT1G50050, AT2G20420, AT5G52160, AT1G43666,
AT3G50050, RALFL22, AT2G23540, AT1G52750, PGN, SERAT2;2, VAMP713, AT4G16100, AT4G10890, AT2G07042, CPK21, AGL83, AT1G35170, AT3G45690, AT2G15555, ASD2, RPA70D, EIF2 ALPHA, AT4G01328, AT5G25020, AT1G15670, COPT1, AT5G42567, AT2G05910, AT4G19860,
IAA33, WRKY18, EDA1, AT3G23850, AT4G32230, Cand2, Cand7, PLDBETA2, SCAMP5, BCA6, AT4G18380, AT1G24220, HHP4, AT2G25640, AT3G44140, ERF38, AT3G05220, ATCTH, AT1G21160, AT4G00005, SHA1, AT1G61688, CID10, BT3, AT3G27290,
ABCA4, AT5G45290, MKP1, AT5G64880, CPN60B, ATP5, Rap2.6L, SYP41, AT4G37180, AT5G02230, CID6, AT5G66150, CYP90D1, SPP1, AT3G20030, AT3G21140, AT4G32370, emb1273, FAF1, AT4G24590, PNC2, AT5G42330, AT1G75770, AT5G45310, AT1G71110,
AT5G10350, SKP1, AT2G16860, AT3G45800, AT1G74320, CYP86C2, MYB89, TPD1, AT4G23720, AT5G37473, CYP97B3, AT5G28830, ALY4, WOX10, AT4G28000, SCL33, AT1G04200, HB21, AT5G07950, BLH4, AXL, SLAH3, TET15, AT1G23037, AT1G53380,
SSP4, AT4G34560, WCRKC2, emb2738, AT1G67780, AT3G10195, DIN11, VTI13, AT5G15000, AT2G32315, UPS5, AT1G06640, AT3G07510, AT2G21930, AT3G54570, AT3G52565, DGK3, ALY3, AT2G01667, TKI1, AT2G28390, AT3G18330, ACP4, VHA-A2, AT2G43018,
AT5G65320, AT2G13665, AT5G48540, AT4G32285, ATSAC1, AT3G62060, ARI10, AT5G09560, AT1G16170, AT4G16650, bZIP7, NTF2B, AT1G27210, RPP27, AT2G30810, CCB4, AT1G65870, AT5G39865, AT5G23710, AT4G15053, AT4G04320, GPT1, PFN2, BAM7, AT4G13720,
AT2G24030, AT1G31175, AT1G24388, TOPP8, AT1G32710, THI1, AT4G08691, DML1, AT5G65360, bZIP43, AT5G39570, AT3G16900, AT4G00420, AT1G09260, OTP85, AT5G33390, AT2G02870, ARI14, AT4G14403, AT5G04500, FIP1, AT3G53930, FUC95A, AT4G04760, AT2G18162,
AT4G08960, BGLU25, AT2G01023, AT4G09640, AT5G47900, AT3G59430, AT5G39960, LDOX, AT1G60460, AT2G23118, GRP19, AT3G28680, AT3G02290, KCO6, AT4G11230, AT1G56300, AT3G11860, ROF1, AT2G19870, TSB2, TAF7, ECT9, AT2G01970, AT1G30860, AT2G47550,
SVB, LSM1B, AT2G40095, XID, AT4G15650, AT1G62970, AT3G55840, AT4G21500, AT1G47370, CPK29, HTA13, AT5G35180, AT2G15440, NRT2.2, AT1G32190, PUP5, AT5G44360, AT1G62310, AT4G04880, OST1, AT3G44210, AT2G23780, AT3G49880, AT3G22180, AT2G01560,
AT5G27140, ELM1, AT1G57780, AT2G02780, AGL93, AT3G28610, AT2G05330, AT5G57625, MYB40, AT5G52070, PIP1;5, ABCI10, PFK6, MIRO1, RBL4, AT3G19410, LBD28, NUDX1, AT1G79720, AT4G17790, MYB80, AT2G02550, SLOMO, KAT5, ADAP,
AAO3, LCR73, RLM1, AT4G11910, ANN6, AT5G40155, UGT73B5, AT2G14690, AT5G44990, AT5G44572, AT5G07770, MIR773a, AT2G22790, AT3G10200, AT1G22420, AT3G47295, AT1G65845, THIC, AT3G55573, AT2G36325, AT1G67150, AT5G25310, SK11, AT2G19240, PTB3,
AT3G42860, AT1G29020, AT4G16240, AT4G13970, AT5G17190, UMAMIT30, AT5G35200, AT5G03510, AT5G05030, AT4G08875, GDPD2, CYP81F2, AT5G51170, VPS2.1, AT2G39960, AT2G38160, AT2G10931, AT3G01890, CYP71B35, AT1G66330, CYP71A15, GILT, AT1G49790, AT2G28625, AT1G52310,
AT5G48960, AT5G25950, AT5G17820, PUP17, AT4G13320, ABCB27, PIRL3, AT5G42150, AT4G39838, CRS1, AT4G30400, AT5G37250, AT1G32020, RLP20, AT1G16640, RGP2, ARABIDILLO-1, AT2G40570, AT4G08790, CPK4, SCRL26, AT1G50954, PIN1, AT5G43822, AT5G25410,
AT5G27990, MC6, SBH2, AT4G02690, AT3G24120, AT5G41110, AT5G51580, AT2G38710, NPC3, SNL3, AT5G25550, UKL3, MIR866, CMT1, AT5G28050, AT3G24615, AT4G10320, AT2G34670, AT3G04903, AT3G28430, AT2G24530, AT5G27980, AT3G27410, AT1G45231, NPU,
AT1G75760, ACP2, AT5G42420, AT4G11175, EXL4, PUP3, BBX29, AT3G42140, WRKY32, AT1G15640, KOR2, AT1G13390, AT5G38750, AT4G19940, AT2G23070, AT4G37440, AT4G09690, AT1G52430, AT2G46150, AT1G59725, AT5G60390, ARD4, TOM6, AT2G19880, AT2G10608,
XTH1, AT2G29620, CPK15, AT2G21465, AT5G16140, AT1G31990, PETC, APE2, AT3G30320, ALDH12A1, AT2G30230, FIP37, AT5G45500, HAC2, NDL3, AT4G29270, AT3G61290, ILR3, AT1G20320, AT5G04250, AT1G04650, AT1G66540, AT1G57760, AT4G15770, AT2G24170,
AT5G48110, AT5G48515, AT4G10170, AGT, AT4G14105, LHCB2.1, AT2G16245, PKS1, HDG3, AT5G09460, SDP6, AT5G36900, GH3.4, AT1G67160, AT4G09810, AT3G44380, AT3G47910, AT3G51950, ERMO2, AT4G15940, AT5G15300, AT1G36150, RGLG2, AT3G21170, iqd2,
GI, IPP1, AT1G45207, AT1G13380, AT3G03828, AT1G31540, AT1G30880, AT5G04010, AT5G39365, AT5G43535, AGP15, AT1G61330, AT1G44191, LEC2, AT1G45150, PME44, AT2G03380, LCR47, VPS28-2, RIK, EXPB4, TPPJ, NUB1, AT3G06310, AT3G58510,
AT1G77770, AT5G50330, CGLD27, AMT1;3, AT4G33700, AT2G03010, AT3G62900, AT5G50230, AT3G45990, AT3G10526, AT1G34440, SOG1, AT5G52150, AT3G46160, FAH1, AT1G32700, CYCB1;5, ZFN2, PAKRP1, TOR1, AT3G15960, LAC7, PUB15, AT4G10490, AT5G38490,
RPL21C, FSD2, HINT4, ALF5, AT4G15840, EXO70F1, PAA2, GPX1, AT5G51030, AT1G64420, TRFL10, SDR4, CP1, AT1G66900, AT2G16240, AT4G00750, AT4G23110, AT1G76600, FER3, AT3G25640, AT3G24700, AT4G02110, SOL1, SCAMP3, AT4G32610,
XTH2, AT5G61660, PHR2, AT1G56418, AT3G21690, AT2G04515, AT1G36730, AT5G48140, BPM6, AT2G19710, AT1G50410, AT4G08550, ABCA7, AT1G11655, AT1G13607, AT2G26730, AT4G15765, XTH28, AT1G76980, BLH2, MSH5, AT2G33370, AT4G10860, AT1G52050, AtCDC48C,
AT5G23250, LCR28, VLN1, AT5G48610, AT1G59833, AT2G32340, HSFA1D, AT5G53900, AT2G06002, CLPX, AL3, HSL1, GATB, ERF4, AT3G26935, AT1G75960, CUL2, AT2G05120, AT3G13670, AGL80, LCR72, MKK9, AT5G38590, AT1G26970, AT1G26799,
EMB2753, AT1G61670, AT5G06270, MAN1, SYTA, AT2G16230, AT1G02700, MIS12, SUVH7, VIM2, AT3G46150, CNGC18, AT5G49710, AT5G36260, AT5G47510, J2, AT3G14205, AT4G26920, HSP1, LCV2, AT5G50860, AT3G53580, CDL1, MYB42, IGPD,
EXO70E1, AT2G04810, sks7, KRP2, AT3G12585, AT1G68110, AT5G37980, AT2G46040, AT1G44835, AT3G50020, GLIP1, AT2G03930, AT2G33710, AOP1, AT2G31005, LCR51, AT1G20180, PMAT1, DEG13, AT4G12070, AT1G23890, CYCD3;3, AT2G20620, AT1G27220, PG2,
AT3G45243, DWA1, ABCB29, SAC8, MAPR4, AGP16, AT1G29870, AT5G40470, EXO70D1, TOP1BETA, AT5G38710, BGLU15, AT4G09630, AT5G22355, AT5G25940, AT5G54220, AT1G03022, AT3G17480, GAMT2, AT5G46840, TCH2, AT5G56460, DFL1, AT3G17160, AT1G78720,
AT4G06598, AT3G28490, AT5G56400, AT2G28410, AT5G46230, NHD2, AT5G44830, AT5G38610, ORP2A, LCR50, AT1G65990, AT4G29520, CSLD6, AT3G51180, AT2G30090, AT5G37380, MYB122, AT1G33440, AT4G12490, IAA11, AT1G20735, FDM4, AT4G09160, AT2G23360, HAM2,
VSR3, NAC3, AT2G07362, AT5G56560, XSP1, AT5G41800, OCT4, AT2G37610, AT4G13690, IRX1, AT1G08890, AT1G07170, ATS1, CIA2, LECRKA4.2, AT4G11940, AT2G03310, AT1G72540, AT5G14790, AT5G49440, AT5G40855, CER4, AT5G06685, AT3G27350, GLA1,
VGT1, AT1G27670, AT5G25360, AT2G42390, AT4G24950, AT3G59660, CDC2, AT1G04590, AT1G51240, SEC, CYP71B20, AT2G11851, PDK, BST1, TAS1C, AT2G12190, AT4G05590, AT3G28690, AT4G30940, AT1G50660, AT2G44500, AT5G65370, AT4G27885, AT3G48205, BZIP17,
AT3G05770, AT4G36960, SPH1, AT3G42970, AT1G10280, AT3G12915, AT2G21188, AT2G18810, AT2G33255, RH8, AT1G59675, NF-YB1, CSN6B, AT5G34869, CYP706A7, LBD41, AT3G48640, AT2G41451, AT1G21920, AT2G35680, JMJ14, AT5G48310, CLPB2, SULTR4;1, AT3G04850,
AT2G36090, AT5G24190, LCR26, AT5G44060, AT5G23390, HAF01, AT1G68770, AGL78, AT4G12140, LCR29, AT5G65340, NUP155, AT1G29000, PBB2, AT5G50361, ILL6, CPL3, PK1B, ENODL12, AGL23, AT4G13530, RD21A, AT4G23730, AT4G01925, AT4G27020,
CSN5B, AT5G44970, UNE12, PRA1.G2, AT5G23240, AT3G25680, UMAMIT13, AT3G01230, AT4G37690, FBH2, AT4G10970, AT3G32190, LCR13, AT4G23610, AT4G14104, AT1G77830, PAL4, AT3G47190, AT2G05632, AT4G25780, EDA16, AT3G54880, AT1G59800, AT3G26800, AT3G57460,
AT1G28375, AT3G42800, AT4G08455, AT2G27950, AT4G10910, LOG9, BPEp, VPS28-1, AT1G61710, ATP-PRT1, AT3G03773, AT5G06050, AT5G02440, AT5G15360, TUBG1, CYP96A5, CIPK13, AT5G02330, LSMT-L, AT1G59535, AT5G09463, ACBP5, EXPB1, EMB2656, AT1G08985,
AT3G02960, AT5G27495, DAR4, AT2G28330, AT5G37440, AT1G80910, AT2G26680, TBP1, SCRL6, SPO11-2, PP2-A3, AT1G36020, AT1G03660, AT5G43820, AT4G19670, AT2G30615, AT5G08050, UTR6, AT5G03920, NTT, BRC1, AT2G16200, EML2, BGLU18, KNAT3,
SIGE, AT2G16460, AT1G73210, UBA 2, AT4G00755, TBL2, AT1G61930, UK/UPRT1, PPD1, AT3G45252, AT5G03930, PUM4, IRT2, XRCC4, AT5G52270, AT5G44000, AT4G33740, AT1G06148, APS1, AT2G21190, AT5G36980, AT5G36080, AT1G29640, PGR3, PSY,
PLL1, MIR159b, AT3G49200, AT1G48490, SMT3, AT2G32450, AT1G66450, AT4G13575, AT4G15120, AT4G02005, AT3G11880, AT4G16146, AT1G58070, UPL5, PSKR2, MIR390a, NIT3, AT4G23670, AT4G07408, AT3G27630, CIPK7, ACS, FTM1, MEE62, sks16,
AT4G17150, HOL1, EMB2744, AT5G27930, CYP81K2, AT1G52450, AT1G56680, Tudor2, AT1G37162, AT4G05040, SDG21, TSL, PIMT2, AT2G28020, PSBQ-2, AT5G13825, MPK18, AT2G19220, VOZ2, AT1G02350, AT3G09280, AT1G67635, AT2G36220, GH9C2, AT5G44260,
EMB140, FIE, AT3G43170, AT2G16575, AT4G04985, LCR30, MAPKKK6, AT5G20200, AT1G12960, AT3G23175, AT2G25350, AT3G45480, ATG8D, AT4G11930, ABCG9, AT2G40745, AT2G04500, AT5G35680, AT2G16290, AT3G29791, MEE11, HCS1, AT1G65985, AT3G24180, AT2G34730,
AT1G61060, LRL1, AT5G10190, AT4G27890, AT1G26890, AT3G24255, AT1G26761, TPS14, AT1G44960, PAP11, AT3G19900, AT1G25360, AT2G25320, AT5G38020, AT5G15710, GLR5, TFIIIA, SDHAF2, HO4, AT4G15040, AT4G31680, AT1G50630, AT1G13510, AT1G75970, AT3G16280,
AT1G26880, AT1G54460, AT1G72210, UMAMIT33, UGT74F1, ATR2, MES10, AT1G79100, AT2G16881, AT2G34350, AT2G43280, AT3G58250, CYP71A25, PPC4, SYP31, AT5G19350, AT3G49710, MYC3, AT1G21925, VPS2.3, AT2G03936, AT5G54200, AT1G67510, BASL, AT5G39220,
AT2G39360, AT1G68360, NUDX15, LCR40, HBI1, AT2G30100, ZCF61, SAG21, AT5G34780, SEN1, AT3G25910, AT5G40600, TCP11, AT5G26912, AT3G61200, AT2G20080, AT1G58280, AT3G27090, OCT6, AT2G23230, CHR23, AT1G77650, AT5G50310, ACC1, AGL72,
AT3G06320, NIT2, BGLU1, SIP1, AAH, SAR2, AT1G63170, PUM10, AT2G28620, AT5G37590, AT1G77940, EMB1025, AT1G60370, CP5, AT4G26810, CLE12, VHA-A3, AT1G79075, AT2G17050, AT2G30362, AT3G44080, CYT1, LCR62, AT1G30280, AT1G04880,
RABG3E, AT3G48275, ASP4, AT4G19930, AT4G30910, PGP10, CYCA3;3, AT3G47920, AT2G47350, AT4G13760, AT2G04920, AT1G59550, AT2G03790, AT4G09170, AT1G79480, AT1G37000, SERK5, LYM2, TBL26, WPP2, AT4G32240, MEE45, AT2G35310, UEV1D-4, AT1G01920,
scpl21, KIN11, AT1G43610, AT5G28491, STK, RST1, BBD1, CYP708A1, pBRP2, LCB2, AT2G32040, BGLU28, AVA-P2, AT1G17744, ATSYP24, AT5G41580, AT5G21060, LCR81, ARI5, AT1G61890, GEX3, USP, PWD, AT1G51320, AT1G73440,
AT4G18670, AT4G23090, AT3G10974, RPL12-B, AT4G31895, AT3G42770, AT1G51310, AT2G14520, VIIIA, AT5G14290, DEG7, AT2G02590, FRA1, DD18, AT3G17710, AT1G65541, AT1G77530, AT2G43630, DGR2, AT1G60360, AT3G06240, GRF8, AT1G61740, SBT4.12, EIF2 BETA,
AT-HSFA5, AT4G11900, AT4G23860, AT4G15061, AT4G15640, AT3G03420, SCRL17, NAC093, cICDH, AT3G05935, AT1G35610, DRP3A, AT3G49830, MPK17, PLL4, AtHB23, AT1G53050, GRP2, AT2G43580, VTC5, CYP82C3, AT4G14420, ABCB19, NRT1.5, AT3G05165,
AT5G19070, MAG1, G4, USPL1, AT2G42550, KUP10, AT2G18940, AT1G02952, AT5G62620, AT2G16586, CSLC12, AT3G05260, AT2G11010, TIC, RLP45, AT1G27260, AT1G27250, EMB3010, AT5G59360, UNE2, AT1G03210, AT5G54480, AT1G10150, GDI1, AT5G26810,
AT5G59100, AT5G47060, CYP81D11, AT1G27530, AT1G47380, CDC20.3, CID13, AT2G42470, AT3G04250, AT3G58640, RPA1A, AT3G45500, AT5G08660, AT5G28470, AT1G69450, PAP26, HVT1, AT2G05752, YLS7, MYB50, UBA2A, AT2G13363, JAL34, AT4G39820, SCRL8,
AT1G20170, AT4G21902, AT2G28920, TGA3, FZR2, LCBK1, AT2G18360, AT4G19500, WRKY2, AT3G21390, WRKY61, AT4G35987, AT3G57960, NSH5, AT5G10390, AT1G45332, RBOH F, AT2G04100, AT3G23450, PAF1, AT3G24068, SCRL14, AT3G52620, AT1G30320, ATML1,
AT4G04077, AT4G35690, PROT2, TS1, AT1G53345, AT5G40860, THO1, AT1G22630, IRE1-1, ATPMEPCRC, AT5G26840, AT5G15570, AGL87, SCRL19, AT5G15790, AT1G51030, AT5G05100, GEK1, TH1, DEAR3, TRB1, AUF2, AT5G44710, AT5G26890, AT2G42340,
BRG1, AT4G24275, XGD1, EML4, AT2G46787, AT3G24190, GSTF5, AT4G10290, AT5G42460, APO1, AT5G62950, SNF7.2, AT1G79090, AT3G11310, AT4G22740, AT2G22930, AT5G52840, AT3G28850, AT3G58860, ATXR5, NET1A, AT3G25750, BSU1, AT5G61450, GRP-3,
AT1G72510, CLE18, AT5G51845, AT1G15060, WIP3, AT5G48570, AT1G28310, AT3G60710, WRKY39, AT3G25805, AT5G61190, AT2G22807, HEXO3, AT4G17998, AT1G32760, AT1G54880, PP5.2, AT2G35250, THAS1, TOC64-V, AT3G25727, MAKR3, AT5G25970, GSA1, AT3G59020,
MCM10, NF-YA9, AT3G05000, MIR417, AT3G17550, AT2G02970, BUB3.2, AGAL1, AT5G51195, ABF4, AT3G29230, AT1G21930, AT5G39493, MIR406, AT3G11130, AT2G42100, AT3G55580, AT1G02660, COPT2, AT2G06000, AT1G25520, UGT78D2, ATMAP4K ALPHA1, UGT72E3, AT4G07380,
AT1G32570, IKU1, AT4G01140, OFP13, AT5G35930, AT3G12012, AT5G25990, MIR156c, ARFB1B, GER1, AT3G47480, AT5G56590, AT4G19160, AT1G67190, AT1G06450, PROPEP2, AT2G40815, AT1G65830, AT1G57580, AT2G21725, AT3G19895, AT2G30925, AT1G16360, AT3G24506, PER4,
UGT73D1, AT4G24973, AT1G59835, AT2G26860, AT5G52820, AT3G50210, AT3G29300, FU, AT1G33055, AT1G23500, NAC080, AT5G10420, AT3G29570, AT4G36510, AT2G41000, FIS1B, LETM2, AT2G36571, AT1G26773, AT1G35710, AT2G18370, AT1G43667, AT3G24790, AT4G22900, AT1G33420,
AT2G44410, AT5G28040, AT1G26580, AT1G72410, OSB3, AT2G05410, AT4G23080, SAG20, AT5G18610, AT2G23090, PEN2, Prx37, TRM18, AT5G08200, AT4G22235, AT4G38090, AT2G43160, AT5G39090, CYCJ18, RAPTOR1, AT1G43980, YSL8, LTPG2, AT4G09560, EMB2217,
AT4G18580, AT1G31130, CSTF77, AT3G19340, ETO1, DHNAT2, AT1G67300, BTR1L, AT4G13265, AT5G25960, AT2G25590, LRL3, AT1G53690, AT3G51620, BGLU42, AT2G43620, AT4G10030, AT1G56690, SUT2, AT3G56520, AT1G10730, AT5G10660, AT5G43710, HYD1, AT1G77525,
PBB1, AT1G71950, AT1G64290, TLP11, AT2G15260, AT5G03890, AT1G29540, AT2G27240, MYB81, AT5G52140, GSR2, AT5G53750, AT5G44578, LCR1, LON2, AT2G06040, IVD, AT5G25170, AT4G11170, AT1G48660, AT1G64355, AT1G67800, AT5G35510, AT1G69550, AT2G22340,
RECQ4B, CLE6, STOP1, AT2G44210, AT1G54775, AT5G42830, AT2G04380, AT1G12330, Plsp2A, AT1G66620, AFP3, ALP, MYB98, LHT1, AT1G61790, AT2G04115, AT3G44940, ASIL1, AT2G33830, GH9C1, AT3G20790, AT2G42425, AT4G10603, AT2G10602, AT3G28270,
AT4G26630, SMG7, AT5G40340, AT1G12850, AT2G31040, CML23, NIG, AT3G23180, UBC4, AT5G40981, CYP716A2, AT3G62260, AT3G03370, AT2G15128, AT1G50920, AT1G45243, AT5G01440, GBF6, AT1G60000, AT3G14560, GSL8, AT5G44450, MLP165, CAM6, RTFL12,
AT1G30920, YAK1, FUT3, AT1G77840, VRN2, AT3G57200, FADA, AT3G51110, AT5G06770, AT5G06800, LTP3, TPS8, AT2G29780, AT2G18090, AT3G60810, AT3G30460, AT3G23530, PAO2, PERK13, AT1G56660, AT1G30820, AT5G38005, LHCB2.2, AT4G10507, FSD1,
AT1G19086, AT5G05650, AT2G46930, AT3G27415, DRL1, FAB1A, HMT-1, AT2G14095, AT1G76610, AT3G15810, WOX8, CLS, SMAP1, AT3G49307, YUC10, AT4G29260, WRKY10, AT1G32460, NRS/ER, MPK19, AT3G53910, ASA2, AT1G75740, AT1G33470, GSR 1,
AT2G24205, NST1, AT5G44590, AT3G57160, AT5G42690, AT4G18870, AT3G49810, LBD25, AT1G66880, ADS2, FUS9, CRF11, AT3G29000, AT5G27870, EXGT-A3, AT2G46000, AT1G45000, AT4G05140, AT4G14020, CNGC14, AT4G22720, AT5G38300, AT1G58265, AT5G28960, AT3G25400,
AT4G03811, Erv1, AT5G09490, AT5G61620, GA20OX1, AT2G21340, AT4G18282, SRO5, AT3G27100, AT5G23665, PRORP3, AT4G03740, RVE2, AT4G00250, NEK6, AT3G17265, SEX1, AT4G11430, PSK1, AT5G14130, AT2G10930, AT3G45673, MYB51, AT4G13270
